Gene set: PMC6307796-pone.0209516.s001.xlsx-Clean Up Procedure-Unnamed 6
Species: Homo sapiens
Database: Enrichr library Rummagene signatures
Study: PMC6307796
Set type: gene sets mined from supplementary tables of open-access papers
Resource: https://rummagene.com/

Labelled up (11):
- ARHGEF18 (Rho/Rac guanine nucleotide exchange factor 18)
- AXIN2 (axin 2)
- CCR4 (C-C motif chemokine receptor 4)
- CCR5 (C-C motif chemokine receptor 5)
- CCR7 (C-C motif chemokine receptor 7)
- CD27 (CD27 molecule)
- GZMK (granzyme K)
- IGF1R (insulin like growth factor 1 receptor)
- IL2RB (interleukin 2 receptor subunit beta)
- ITK (IL2 inducible T cell kinase)
- NIBAN1 (niban apoptosis regulator 1)
